NR2F2 (nuclear receptor subfamily 2 group F member 2)
Homo sapiens, ChEA3 tissue library, ovary

Content: genes co-expressed with the factor in samples of this tissue

Co-expressed genes (300):
POM121, RBM33, ERF, NKD2, BAZ2A, MAX, ZMIZ2, MNT, SPN, NCOR2, ZBTB12BP, GSE1, GZMM, SKIDA1, LIMD2, EHD2, MANF, GGN, SLC9A1, PRR12, KLF2, MAEA, CACNA1H, RP11-1212A22.1, BCAR1,
ZNF446, RNF166, PF4, DGKQ, HBA1, AXIN1, NOS1, TNFRSF4, CAMK4, TTYH3, TMEM121, TAF1C, ESS2, HCFC1, EHD1, ZDHHC8, PLEKHG4, ADGRG5, CBY3, ARHGAP23, APBA2, PKD1P1, CHERP, RTEL1-TNFRSF6B, ADRA2A,
RAC2, VEGFB, GLI4, DLGAP3, ABL1, PIGQ, MICALL2, CARMIL2, ATP11A, CSK, CSF2RBP1, RANBP10, MGRN1, AHRR, BCL11B, PLXNA1, BTF3P4, AC114755.7, FLYWCH1, REXO1, AGAP2, HBZP1, TMEM259, LRFN3, ARFRP1,
ZNF652, HLX, NUS1P1, CHRM2, BCL9L, PRKD2, GDF1, SEPTIN5, ESCO1, NLRP1, MIB2, CH507-9B2.5, ZNF598, ZNF462, AHDC1, PHRF1, INF2, TMEM201, TIRAP, RNH1, SSX5, PTPN1, WFS1, INTS1, GFI1,
ARFGAP1, BARHL2, TNFRSF6B, SLC4A2, WDR24, DVL3, LFNG, SLC22A20P, INPP5E, RPS6KA4, MOB2, RP11-274B21.2, SGSH, H2BP1, MYO1C, WNK2, GET4, TMEM175, SCNN1D, RUNX3, RAB7A, IGHVIV-44-1, MEF2D, WDR90, GTPBP6,
SNX8, PTPN23, PSKH1, TRMT61A, GPSM1, PKD1P6, MMP23B, ADAMTS7, ASAP1, KRABD3, SLC2A6, RNASE10, SLC25A42, CLUH, ZYX, BRME1, SBF1, AMDHD2, MYRF, LHPP, LRRC14, CD22, CLIP3, MLXIP, CLCN7,
RNF26, EP300, CHRNB1, DUSP8, NSMF, ALDH7A1P2, EFNB1, LMTK1, MPEG1, RNF44, VAV2, NFIX, OXTR, KIFC1, FUS, IGHA1, CHMP1A, ZBTB45, MLLT1, SYNGR1, ZNF815P, D2HGDH, PACSIN2, NFATC1, STAG3,
ARHGAP4, RASGRP2, DSCAML1, RNF126, RAB11B, PFKP, GPR137, ACTN1, TSLIG3A, TMEM184B, VAMP2, FCMR, CD99P1, MED26, SLC17A9, CCL21, SETD1B, STK25, EXOC3L4, ITGB4, NPW, NELFB, UNKL, RP11-106M3.2, NISCH,
ATN1, CICP14, MMP9, ZNF324, NRARP, DGKZ, SDHAP2, KMT2B, FSCN1, CREBBP, MGAT3, E4F1, AMOTL2, CTNS, RAI1, SCAF4, NOTCH1, GTF2F1, QTRT1, MED16, ABCB5, SNX15, TUBGCP2, TNIP3, CTC-281F24.5,
NDOR1, SRC, AP3D1, GGA2, AKT1, CRIPAK, GAK, HEXD, NALF2, DNAAF5, GRK2, RFX1, CBX4, FBLN2, SMPD4, GRAP2, RFLNB, DNM2, PCED1A, RGS12, TMEM129, SLC39A13, NPRL3, CD276, ETV4,
CEP131, SLC6A8, FOXRED2, RPL7L1P4, TELO2, CTBP1, TIFAB, SPINDOC, SRRM2, DVL2, OVOL3, RING1, PKD1P5, NEFH, TMC8, TBC1D26, NPEPL1, ZNF316, SLC16A5, EPS8L2, POLR3H, TBC1D22A, RP11-344L21.1, TMEM185B, NOSIP,
PXN, AP2A2, TTC7A, SYCE1, DGKA, NLRC3, CRTC1, CROCCP2, ZNF710, RBM14, ZNF358, ZNF628, DUXAP4, MED22, PLEKHM2, PACS2, CATSPERZ, BRAT1, GOLGA2P11, PCNX3, PCDHB4, UNC13D, CTD-2054N24.1, SH3TC1, IDUA
